Organism: Homo sapiens
Source: ChEA3 tissue library, other lower GI
Content: genes co-expressed with the factor in samples of this tissue

Co-expressed genes (300):
UPF2, ORC6, SLC35E3, P2RX5-TAX1BP3, LTBR, CDK11A, PHACTR4, DYNC1I2, METTL2B, CEP104, C5AR2, C15orf40, AP1M1, DHFR2, PRXL2C, GDPGP1, YIPF4, CD200, LARP1B, ERICH1, MYT1L, ZNF500, SPRYD4, GEMIN6, ELOCP33,
DNAAF1, RASEF, ZC3H12D, CFAP97D1, RP11-570L14.1, STAG3L3, CDHR4, TRAPPC2, SYTL1, PNPT1, TRAPPC5, CHST12, TUBGCP2, LRTOMT, EIF5B, DRAXIN, SYAP1, TRIM72, NSRP1, FRMPD1, GBP1P1, SNX22, DUSP28, IFT54, DDX51,
AC110926.4, CICP27, METAP2, ZRSR2, RPS6P20, NRDE2, OPA3, MRNIP, GATD1, SH2D3A, CMB9-22P13.1, DYNC2I1, GPAA1P2, CA5A, PIDD1, AC025335.1, AC019109.1, POLR2J3, CERS5, WHAMM, AHI1, GARRE1, ZDHHC24, TMEM266, SLAMF6,
METTL21A, FEM1A, RSPH3, BRD3, ZBTB8B, ZNF554, MEMO1, YTHDC1, HMGB1P5, TSLIG3C, ANKRD11, C17orf75, BTBD7P1, TMEM213, TANGO2, CACNA1A, CWC25, BNIPL, AP006285.1, AP006285.2, NARF, C3orf62, AC069542.1, SMARCA4, FAM133B,
SLC35E1, SYF2, RP11-346I3.2, ID1, RBM22P2, SELENOS, TBX6, RPL32P3, AC073065.3, ZNF283, MMACHC, PEX26, TMEM192, RAD9A, TRUB2, HSPA4L, ZBTB8A, AAK1, ATP5ME, VASH2, CCR4, MTO1, PMS2P1, HNRNPM, ZNF383,
GOSR1, C12orf43, CYP1A2, CFDP1, GIGYF2, TMEM105, CACNG8, DOCK8-AS1, NMT1, FBXL18, MGC2752, DUSP23, MORN3, ZNF791, FBXO27, PGBD4, SGO2, XPNPEP3, IHO1, SLC36A2, PFDN1, NMNAT1, ORAI2, POLR1C, MTCO2P22,
FTLP6, DDX46, RNPC3, SCAND2P, ZMYND8, NDUFV3, WDR31, ARHGAP8, MCF2L2, ATXN2, CYP3A43, MTDH, SFI1, TRIM73, HES2, ZNF793, RASGRP3, LDLRAD2, ICOSLG, E2F3P2, ANAPC16, KLK11, MRPL41, MPHOSPH8, MAPK9,
SLC26A8, CAPS, HINFP, DDX27, HSPBP1, OPRD1, GFOD2, EMX2, BRD4, TCF25, CFAP251, CCDC174, POLN, POLR1G, MRI1, ANKLE2, EXPH5, GADD45GIP1, CWF19L2, FBXW10, NEK8, CNR2, STMND1, KNOP1, RP11-192H23.4,
CIRSR, USHBP1, OR7D2, ABCF1, NHERF2, MITD1, GMEB1, BRICD5, CATSPERG, STAG3L2, PSPN, CRIP2, PUS1, ZNF7, EIF3J, ATAD3C, CABP4, MTRNR2L4, TSPAN10, ZNF273, AC074019.2, AIRIM, MEFV, FHAD1, SKA1,
HEBP2, RP4-569D19.5, SDCCAG8, RBFOX3, NEK5, TRIM41, TBCCD1, KCNG4, COQ4, RAB13, TMA7, CMTM7, NKAP, DENND6B, GNPTG, FCRL2, CLPTM1L, CTRC, PLIN5, PAX2, CTB-167G5.6, RP11-390M11.1, BAIAP3, PLA2G2C, POLR3K,
WDR70, ZNF835, ZNF774, PI4KB, PRRG3, DYDC1, TPPP3, DNAJC7, CDK11B, KCNK6, MIF, INO80B, EIF2S2, TBCA, ZNF620, SRGAP1, ARHGEF35, KLHL30, SNRNP35, RP11-566K19.12, TRIM16L, TLCD2, AL928654.7, SCRG1, MT-ND3,
RHEX, FAM177A1, SNRNP27, EFCAB11, MPLKIP, RP11-124D2.7, ZBTB25, TIMM50, CFAP53, TRMT10B, NUPR1, RSRC2, VPS53, C2CD3, SOX4, LRRC2, ZNF382, RBM34, RP1-34L19.1, UBXN11, ATP1A4, BBOF1, BORCS8, TAF1D, KCNJ14

Transcription factor: ZNF556 (zinc finger protein 556)
